Gene set: oxysterol binding
Species: Homo sapiens
Database: Harmonizome dataset GO Molecular Function Annotations 2023
Description: Interacting selectively and non-covalently with oxysterol, an oxidized form of cholesterol. (Gene Ontology, GO_0008142)
Link: http://amigo.geneontology.org/amigo/term/GO:0008142
Set type: molecular function
Association: gene-molecular function associations from curated gene annotations
Measurement: association by literature curation

Genes (7):
- GPR183 (G protein-coupled receptor 183)
- INSIG1 (insulin induced gene 1)
- INSIG2 (insulin induced gene 2)
- OSBP (oxysterol binding protein)
- OSBPL5 (oxysterol binding protein like 5)
- RORA (RAR related orphan receptor A)
- RORC (RAR related orphan receptor C)
